# negative regulation of protein processing

Organism: Danio rerio
Source: Gene Ontology annotations
Aspect: biological process
Evidence codes: ISS sequence or structural similarity

Any process that decreases the rate, frequency or extent of protein maturation by peptide bond cleavage.

Genes annotated directly (1):
- chac1 (ChaC glutathione specific gamma-glutamylcyclotransferase 1): involved in, ISS

Further genes annotated to more specific terms (1):
serpine1

Identifier: GO:0010955
Synonyms: negative regulation of protein maturation by peptide bond cleavage
Parent terms: is a negative regulation of proteolysis; is a regulation of protein processing; is a negative regulation of protein maturation
Regulates: negatively regulates protein processing
Child terms with annotated genes: negative regulation of plasminogen activation (1)
